Organism: Homo sapiens
Source: GenCC gene-disease validity submissions

Genes (9):
- KCNT1 (potassium sodium-activated channel subfamily T member 1): supportive (autosomal dominant, Orphanet) PMID:23086397; definitive (autosomal dominant, G2P) PMID:23086397
- PLCB1 (phospholipase C beta 1): supportive (autosomal dominant, Orphanet) PMID:22690784
- PIGA (phosphatidylinositol glycan anchor biosynthesis class A): supportive (autosomal dominant, Orphanet) PMID:31618474
- KCNQ2 (potassium voltage-gated channel subfamily Q member 2): supportive (autosomal dominant, Orphanet) PMID:31618474
- SCN1A (sodium voltage-gated channel alpha subunit 1): supportive (autosomal dominant, Orphanet) PMID:20301494 PMID:21555645
- SCN2A (sodium voltage-gated channel alpha subunit 2): supportive (autosomal dominant, Orphanet) PMID:31618474
- TBC1D24 (TBC1 domain family member 24): supportive (autosomal dominant, Orphanet) PMID:23526554
- SLC25A22 (solute carrier family 25 member 22): supportive (autosomal dominant, Orphanet) PMID:24596948
- SLC12A5 (solute carrier family 12 member 5): supportive (autosomal dominant, Orphanet) PMID:26333769

Disease: malignant migrating partial seizures of infancy
Identifier: MONDO:0017385
